Gene set: nuclear aryl hydrocarbon receptor complex
Species: Homo sapiens
Database: Harmonizome dataset COMPARTMENTS Text-mining Protein Localization Evidence Scores
Description: An aryl hydrocarbon receptor (AhR) complex found in the nucleus; ; consists of ligand-bound AhR and the aryl hydrocarbon receptor nuclear translocator (ARNT). (Gene Ontology, GO_0034753)
Set type: cellular component
Association: protein-cellular component associations from automated text-mining of biomedical literature
Measurement: association by text-mining

Genes (25):
AHR CYP1A1 CYP1B1 AIP SLCO4C1 CYP1A2 PPIG PPID ESR1 SERPINB2 UBA1 ARNT GNAS TCHH UGT1A3 HIF1A UGT1A7 UGT1A10 UGT1A4 UGT1A5 UGT1A8 UGT1A9 GSTP1 HSP90AA1 UGT1A1
